Relations of Homo sapiens ACVR1 in curated interaction databases, through Pathway Commons

ACVR1 interacts with ACVR1B (BioGRID/HPRD) [PMID 8612709, 26186194, 33961781]; ACVR2A (DIP/BioGRID/HPRD) [PMID 8242742, 8612709, 9748228]; ACVR2B (BioGRID/HPRD) [PMID 9748228, 33961781]; ACVRL1 (IntAct/BioGRID) [PMID 26186194, 28514442, 33961781]; AJUBA (BIND) [PMID 15761153]; AP2B1 (BIND/HPRD) [PMID 15761153]; ARL13B (BIND) [PMID 15761153]; ARV1 (IntAct/BioGRID) [PMID 26186194, 28514442, 33961781]; AXL (BioGRID) [PMID 33961781]; BAMBI (BioGRID) [PMID 19758997]; BMP6 (BioGRID) [PMID 18070108]; BMP7 (BioGRID/HPRD) [PMID 8006002, 18070108]; BMPR1A (IntAct/BioGRID) [PMID 18436533, 26186194, 28514442, 33961781]; BMPR2 (IntAct/BioGRID) [PMID 7791754, 7890683, 28514442]; CANX (BioGRID) [PMID 36736316]; CD320 (IntAct/BioGRID) [PMID 28514442, 33961781]; CD9 (IntAct) [PMID 26686862]; CDK14 (BIND/HPRD) [PMID 15761153]; CHN1 (BIND/HPRD) [PMID 15761153]; CRIPTO (BioGRID) [PMID 28126904]; CUL4A (BioGRID) [PMID 36688959]; DCAF6 (BIND/BioGRID) [PMID 15761153, 36688959]; DUSP12 (HPRD) [PMID 15761153]; DUSP13B (BIND) [PMID 15761153]; EDAR (BioGRID) [PMID 33961781].
ACVR1 interacts with ENG (BioGRID/HPRD) [PMID 9872992]; EPHA6 (IntAct) [PMID 31483918]; ERBB2 (BioGRID) [PMID 33961781]; FANCL (BIND/HPRD) [PMID 15761153]; FBXO30 (BIND) [PMID 15761153]; FBXO44 (BIND) [PMID 15761153]; FBXO7 (BioGRID) [PMID 27503909]; FCHO1 (BIND/HPRD) [PMID 15761153]; FGD6 (BIND/HPRD) [PMID 15761153]; FKBP1A (BioGRID) [PMID 22977237]; FKBP4 (BIND/HPRD) [PMID 15761153]; FNTA (BioGRID) [PMID 8599089]; FYN (BioGRID) [PMID 33961781]; GDF2 (BioGRID) [PMID 17311849]; GDF5 (BioGRID/HPRD) [PMID 8702914]; GRAMD1A (IntAct/BioGRID) [PMID 26186194, 28514442, 33961781]; HNF4A (BIND) [PMID 14988562]; IGSF1 (BioGRID/HPRD) [PMID 11266516]; IKBKB (BIND) [PMID 15761153]; ILKAP (BIND) [PMID 15761153]; INHBA (BioGRID/HPRD) [PMID 8242742, 11266516]; INHBB (HPRD) [PMID 11266516]; INHBC (HPRD) [PMID 12651901]; INSRR (BioGRID) [PMID 33961781]; KCNE3 (BioGRID) [PMID 33961781].
ACVR1 interacts with KCNK18 (BioGRID) [PMID 33961781]; KLHL35 (BIND/HPRD) [PMID 15761153]; LRRIQ1 (IntAct/BioGRID) [PMID 28514442, 33961781]; MED16 (BioGRID) [PMID 26186194]; MRAP2 (IntAct/BioGRID) [PMID 28514442, 33961781]; MYADM (BioGRID) [PMID 33961781]; NAA20 (BIND/BioGRID) [PMID 15761153]; NEK8 (BIND/HPRD) [PMID 15761153]; NKIRAS1 (BIND/HPRD) [PMID 15761153]; NRAS (BIND/HPRD) [PMID 15761153]; NRSN1 (BioGRID) [PMID 33961781]; NUAK2 (BIND/HPRD) [PMID 15761153]; ONECUT1 (BIND) [PMID 14988562]; OPALIN (BioGRID) [PMID 33961781]; OSTF1 (BioGRID) [PMID 36736316]; OTUB1 (BioGRID) [PMID 25872870]; PAK1 (BIND/HPRD) [PMID 15761153]; PEG10 (BioGRID) [PMID 15611116]; PLEK (BIND/HPRD) [PMID 15761153]; PLEKHB1 (BIND/HPRD) [PMID 15761153]; PLEKHJ1 (BIND/HPRD) [PMID 15761153]; PSMD14 (BioGRID) [PMID 31685442]; RAB17 (BIND/HPRD) [PMID 15761153]; RAB25 (BIND/HPRD) [PMID 15761153]; RAB33B (BIND/HPRD) [PMID 15761153].
ACVR1 interacts with RAB3B (BIND/HPRD) [PMID 15761153]; RAB6B (BIND/HPRD) [PMID 15761153]; RAP2A (BIND/HPRD) [PMID 15761153]; RASD2 (BIND/HPRD) [PMID 15761153]; RASL12 (BIND/HPRD) [PMID 15761153]; RGMB (BioGRID) [PMID 15671031]; RHEBL1 (BIND/HPRD) [PMID 15761153]; RHOBTB1 (BIND) [PMID 15761153]; RHOD (BIND/HPRD) [PMID 15761153]; RHOJ (BIND/HPRD) [PMID 15761153]; RNF149 (IntAct/BioGRID) [PMID 26186194, 28514442, 33961781]; RNF4 (BioGRID) [PMID 29180619]; RPS27A (BIND/BioGRID) [PMID 15761153]; RRAS2 (BIND/BioGRID/HPRD) [PMID 15761153]; RXRA (HPRD) [PMID 9267036]; SKIC8 (BIND/HPRD) [PMID 15761153]; SMAD1 (BioGRID/HPRD) [PMID 9748228, 10652350, 28847510]; SMAD5 (BioGRID/HPRD) [PMID 9748228, 10652350]; SMAD6 (BioGRID) [PMID 20663871, 23455153]; SMAD7 (BioGRID) [PMID 20663871]; SMAD9 (HPRD) [PMID 10583507]; SMURF1 (BioGRID) [PMID 12857866, 31685442]; SOCS6 (BIND) [PMID 15761153]; SQSTM1 (BIND) [PMID 15761153]; STAT1 (BIND) [PMID 15761153].
ACVR1 interacts with STIP1 (BioGRID) [PMID 22884369]; STUB1 (BioGRID) [PMID 31685442]; STX8 (BIND/HPRD) [PMID 15761153]; TGFBR1 (BIND/IntAct) [PMID 15761153, 24658140]; TGFBR2 (BioGRID) [PMID 7890683]; TGFBRAP1 (IntAct/BioGRID) [PMID 26186194, 28514442, 33961781]; THRB (HPRD) [PMID 9267036]; TNFRSF10A (IntAct/BioGRID) [PMID 28514442]; TNFRSF10B (BioGRID) [PMID 33961781]; TOMM34 (HPRD) [PMID 15761153]; TSC22D1 (BioGRID) [PMID 21791611]; TTC17 (BIND/HPRD) [PMID 15761153]; TTC27 (BIND/HPRD) [PMID 15761153]; UBA52 (BIND/BioGRID) [PMID 15761153]; UBB (BioGRID) [PMID 15761153]; UBC (BioGRID) [PMID 15761153]; UBE2E3 (BIND/HPRD) [PMID 15761153]; UBXN1 (BIND) [PMID 15761153]; UHMK1 (BIND) [PMID 15761153]; USP15 (BioGRID) [PMID 24850914]; USP21 (BIND) [PMID 15761153]; USP39 (BIND/HPRD) [PMID 15761153]; VDR (HPRD) [PMID 9267036]; VEPH1 (BIND/HPRD) [PMID 15761153]; VIRMA (BioGRID) [PMID 29507755].